# UQCC1

Organism: Homo sapiens
Source: miEAA, NPInter mature

microRNAs (3):
hsa-miR-1226-3p hsa-miR-3184-5p hsa-miR-423-3p
